# MYB31 binding targets (part 1 of 2)

Organism: Arabidopsis thaliana
Source: Plant Cistrome DAP-seq (O'Malley et al. 2016)
Assay: DAP-seq on native, methylated leaf genomic DNA
Peaks: 19568
Target rule: peak summit from 1,000 bp upstream to 200 bp downstream of the gene start

Genes with a peak near their start (5534):
AT4G17830, AT5G11410, AT5G49990, AT5G54620, PP2-B11, AT2G33051, AT3G60780, AT4G22320, iqd32, PFT1, PSP, AT1G18360, ARA12, AT3G22142, AT3G01230, AT1G80380, SOUL-1, AT1G14190, AT1G49650, AT4G16100, GR-RBP2, AT5G41675, CS26, AT1G24210, AT2G28410,
TTR1, AT3G24230, SPX1, AT5G61370, AT4G33820, RID3, AT2G48030, AT4G32430, TIR, AT4G28360, RHS8, AT2G47360, AMT1;2, AFB3, AT5G39600, DET1, AT5G37690, SPL4, HAG2, AT2G13422, AT1G72240, AT2G35450, FRS8, DiT1, XTH11,
FTSZ2-2, AT3G57790, PREP2, ABCB1, HKL1, AT5G47250, AT4G20420, AT4G28915, AT3G57400, AT3G16750, AT4G15953, AT5G53690, ASF1B, SNX1, SAM-2, CYP71B8, PEL3, MKK10, LON1, FLC, AT2G16190, AT3G52155, AT1G30730, SCR, AT2G24470,
AT2G22880, MES13, FAC19, AT4G16146, MIR157d, AT2G21235, FC1, ZIP2, AT1G76220, AT5G51845, MAPKKK14, AT1G61880, AT5G59350, AT4G19970, RUB1, AT1G75200, AT1G34380, AT1G33500, RLP51, AT4G29560, THO1, AT4G26483, AT5G51470, AT3G54200, AT4G17215,
AT1G61740, CCT, ZFP2, RIP2, ABCG27, EMB93, AT4G26790, NAC041, ABCG22, AT2G32110, AT5G19420, AT1G70430, UGT85A5, AT5G39200, AT2G17080, PME44, KEA1, AT1G49140, AT1G19980, AT5G47130, AT1G23780, GALS1, OBP4, AT5G19485, AT3G62200,
AT5G38830, AT1G23770, AT4G22190, AT3G27930, AT3G59068, CLF, AAC1, AT5G55750, AT5G17900, AT1G76010, AT1G04770, PKS2, AT4G20290, AT1G61480, AT4G18940, AT2G42130, AT1G17545, AT2G01175, AT5G42785, AT3G27880, CXE18, AT2G40925, AT2G17972, AT2G38570, AT3G50337,
AT5G58100, RXF26, AT1G65570, AT1G70720, IRX14-L, AT5G61050, EMB3131, AGP18, AT4G24790, AT1G49210, SAR1B, AT4G32272, AT1G11112, AT4G31450, AT5G57200, AT4G32290, PSBP-2, AT4G20095, UBC36, AT1G19680, AT3G21755, UGT71C3, AT5G46440, AT2G03200, AT4G00895,
AT2G45750, LCR1, AT4G27395, BARD1, AT1G78180, AT4G01865, PMH2, CRL1, AT2G23370, AT5G27970, AT5G40340, LUG, QWRF7, AT1G12620, FUT12, AT4G34540, QKY, TET13, AT1G24000, AT1G27640, AT5G48420, RHD1, AGP12, AT1G02550, AT1G78060,
ACLA-3, CYP89A3, MMZ2, AT4G30100, AT4G15120, B73, AT2G32140, AT4G21192, AT3G14490, RLP5, AT3G17900, AT4G13100, AT2G19000, AT1G76450, JLO, GL2, AT1G30260, FAR6, AT5G05530, AT1G15200, AT4G00940, AT1G12440, OASB, AT1G49730, AT4G11911,
KCS1, AT5G26622, AT3G15780, HVA22B, AT3G18773, IMPA-7, AT2G01010, AT3G53390, AT3G14067, SEC61 BETA, AT1G36150, IMD3, PEX12, MTO3, IQD18, XBAT34, TOP6B, AT4G32470, AT2G21220, EMB2261, WRKY38, AT3G63450, AT3G02360, AT3G15548, AT5G53730,
PG1, AT3G04350, AT2G43390, PIP2;8, AT2G45930, AT2G37510, AT5G02920, AT5G44170, SRF8, ZFWD1, MOS11, AT3G59660, AT4G03100, AT3G27180, ATGRIP, AT1G10020, AT1G75160, AT2G31730, ENODL4, AT2G42020, AT1G03940, PSD3, AT2G24834, EXPA10, AT1G69710,
SRD2, NFD6, MPK7, AT3G03930, TPS02, AT2G45620, AT1G01355, ETO1, MOT2, ULP1D, AT1G78420, AT5G52930, AT5G11880, AT4G25885, AT3G43590, AT1G26490, IDL2, AT4G23205, UCP2, AT2G30150, AT1G27135, MED21, AT5G50860, ATU2AF65A, NEK5,
AT1G74510, AT3G18210, AT1G16000, AT3G06950, WRKY66, AT1G10280, AT3G27200, AT5G11650, AT5G50361, GRP14, ATC, AT1G21510, LEC2, AT5G60310, AT3G25640, AT3G17261, AT2G22241, COP9, AT5G65290, AT3G07195, AT3G63233, AT3G21310, RHL41, CPK34, CIB1,
AT5G56730, AT1G47570, AT5G24760, SLG1, AT5G03837, AT3G52070, AT1G34640, AT1G10610, MIR167b, AT2G37585, AT1G28820, CPK5, MYB89, IQD3, AT2G42310, AT4G21620, CYP98A3, AT2G41170, MPK3, NAP7, AT3G60805, GXM3, AT3G50300, AT1G01100, AT3G49820,
AT2G02498, AT1G54220, AT5G26050, AT1G29320, AT3G47570, NAD-ME1, AT1G34095, AT3G61270, GRP-3, CYP78A10, AT3G02555, AT4G31430, AT2G04852, AT4G36390, AT5G43150, AT3G03320, AT2G41905, GDU2, PK1, ABCG20, ATPMEPCRD, C4H, SDG2, AT2G33370, AT4G30170,
SPPL5, REV3, AT4G10030, AT2G05752, SMP1, AT4G19910, MOP10, CIPK18, AT4G01575, AL6, AT2G28460, AT1G60990, AT4G13860, EPS1, AT1G62978, AT2G04390, PSB27, RTFL16, AT5G10060, NUDT11, AT1G75560, LUL3, AT5G53840, ESE3, AT1G05780,
AT4G31360, ATTPPA, AOC4, HR2, AT2G23680, AT1G68160, AT4G26375, AT1G78280, MKK8, BPS1, VEP1, PRK5, FKBP13, AT4G36050, PIE1, VAMP712, ECHID, AT4G19480, AT3G14185, MIR395d, AT5G50370, APC6, AT4G16270, AT5G58530, AT1G77060,
MIR166e, AT5G16250, AT3G05810, NGA2, PMSR1, AT1G06100, AT3G51238, AT5G41280, AT3G18930, AT1G26590, GSA2, AT1G74360, SBT5.4, AT3G05390, LAC16, ATTRX4, CCR2, AT3G50340, CLE7, AT2G45850, AT4G34140, AT2G44660, AT3G13525, AT4G31930, AT3G05060,
MSH1, AT3G20730, CPK6, AT3G57880, UPS3, AT5G54970, CYP71A28, PP2CG1, AT4G13500, AT2G23940, ERF3, AT1G68070, AT2G21990, NAC096, AT4G16451, AT3G62590, AT1G74990, AT5G39000, AT3G58370, AT3G50674, AT5G01910, AT5G40500, AT5G49700, SCPL15, AT1G71180,
AT5G39910, DME, AT5G33370, IAA19, AT1G23110, AT1G22060, AT1G51860, AT4G32750, AT4G37520, AT1G23850, AT4G14520, AT2G40400, ACLB-2, AT4G27900, AT1G63600, AT3G26960, AT4G18690, AT4G20350, ORC4, AT2G20722, LysoPL2, AT5G26850, AT5G20120, AT5G15870, AT4G34780,
AT1G16960, AT5G03420, AT3G14910, AT5G03495, AT2G20330, LAC10, AT4G31420, CAMS1, AT3G49220, AT4G26880, ALDH5F1, AT2G30460, AT3G22121, PD1, AT1G65830, AT3G58260, AT4G24430, TRX1, AT1G18170, GC5, HKL3, AT4G24290, AT4G40030, AT1G07020, GSL8,
HB32, AT3G06070, AT1G03502, NS2, AT1G24010, AT1G22850, AGP41, AT5G61450, TOP1BETA, LAP5, AT1G28680, JMJD5, AT4G27570, AT3G06545, AT5G27889, AT5G03600, AT1G07280, AT5G53990, PUCHI, AT5G49665, AT1G61760, AT5G04020, CYP77A9, AT4G16235, AT3G29310,
AT2G45780, AT2G03980, ZAT6, AT3G10120, AT5G31412, MIR167d, RLP3, AT5G03668, AT3G45580, DRP4A, BGLU17, AT4G31985, AT2G20920, AT3G52350, PMEPCRF, OASC, AT2G45710, ALF5, BGLU25, CRF6, ABA4, DYL1, AT2G20835, AT5G40700, AT3G19780,
AT2G40990, AT2G17140, mtACP2, AT1G12150, AT5G57460, WRKY18, AT1G76955, AT2G23070, WRKY41, AT3G48115, CP1, RABH1e, AT1G53345, PMEI2, AT5G61240, AT1G74770, AT1G75891, AT2G27750, AT3G07200, AT3G51760, MIR417, AT5G13181, AT4G39560, AT4G35810, AT2G38550,
AT5G28320, CER4, TLP-3, AT5G37040, CXE20, AT5G67610, AT4G28460, AT5G40405, QRT3, MMD1, SCPL13, AT5G35450, FIB1, NIMIN-2, PUP6, AT2G35615, AT1G04340, AT1G31370, AT4G18590, AT1G54775, PAL2, AT5G15430, MAF1, AT1G07100, AT3G13140,
AT5G24593, CAM7, AT3G10930, MYB1, SZF1, PRA1.C, AT3G48550, AT4G29103, AT2G29600, AT3G02390, AT5G08075, AT5G08720, ATL15, AT1G66060, MTM1, AT3G59695, AT1G03180, AT2G27930, IDL5, MEE50, AT3G27110, AT1G06210, AT1G75180, RNR2A, LCR32,
IRX3, AT4G32800, RGL1, AT5G12850, AT2G37190, AT4G38950, AT1G77310, AT4G00695, AT5G44380, CLE45, FEI2, IRX15-L, AT5G33330, AT5G66710, AT1G01453, MEF9, AT5G51830, AT1G05270, AT5G26090, AT5G48335, AT1G31690, AT5G07571, AT1G07550, AT4G19829, FRO4,
PPT2, AT3G24330, AT4G18580, scpl28, AT2G31620, AT3G61320, WRKY69, AT4G17990, AT5G20290, AT4G36945, AT2G43220, AT1G68200, SNOR105, AT1G24485, TRM17, THO5, ORA47, Erv1, AT3G44400, AT1G33080, AL7, LTP, AT1G07702, AT1G29060, AT1G58245,
AT1G68585, AT4G21213, AT4G14100, ATPD, Cpn60alpha2, AT5G02140, AT3G54570, AT5G46450, LBD10, AT1G61190, AT2G37540, AT1G80290, AT5G01760, AT1G48690, AT5G43440, AT4G24880, AT5G35480, HTH, AT5G17850, ABCI12, AT4G24970, AT1G15165, RTFL10, AT5G19430, LBD26,
LUL4, AT5G41670, CYP706A5, AT3G11100, AT1G31040, SNRK2.9, AT1G77500, AT4G01180, AT5G26060, AT5G20430, AT2G26690, AT5G53260, FOLB2, AAH, AT5G47530, FLA13, DFL2, ZTL, AT5G67150, AT5G47400, ABCG16, AT5G06970, ERF11, IOS1, LYK2,
PHT1;3, AT4G23635, BGLU46, FSD3, AFB5, AT1G62270, AT3G61750, AGP17, AT5G65380, UCC3, AT1G57906, AT4G06676, PRA1.B4, AT3G14190, AT1G34360, AT5G46820, AT3G29033, YCF37, AT3G32930, WOX13, SWEETIE, CYCD4;2, AT4G20880, AT4G11175, SWEET9,
AT5G11220, AT5G35120, AT2G26050, HEMG2, SETH6, LTP4, AT1G74460, AT1G10300, BBX21, AT3G53370, AT1G32375, AT4G38690, PUP18, UGD2, AT1G26730, CHX19, ACS5, AT4G39930, AT4G14650, AT1G18210, AT4G16610, AT5G22490, AT1G15250, AT3G10900, AT2G01600,
AT3G17400, MKP2, AT4G08868, LYM3, BBX27, AT1G18280, AT3G50808, AT3G54530, WAK1, AT1G25510, AT3G59080, AT5G10200, AT1G27461, AT4G16330, XBAT33, AT1G19480, CAB1, AT1G45010, WRKY26, ZAC, DMP1, AT2G47310, AT3G06200, AT1G58060, AGF1,
AT5G17165, RAD52-2, AT4G17700, AT3G04360, AT4G15710, AT1G30800, ASB1, PMT1, AT5G58720, AT2G28330, AT2G16300, AT5G56410, RPF2, STR16, AT3G22550, CIPK2, AT1G10640, AIL5, AT1G10740, TLP6, AT5G39020, AT2G17170, HEMD, AT1G09130, AT5G37550,
AT1G27160, AT3G26445, AT3G24000, AT1G78550, LUL1, MEF22, PHOS32, AT3G10986, AT1G20290, ASG4, AT2G39670, TAPX, JAZ10, AT1G28281, ACR6, AT2G43250, AT5G53742, AT3G13280, AT4G17310, AT2G22420, CCH, AT2G26800, ACBP2, CYP71A27, AT3G27600,
AT3G09800, AT5G05640, AT3G13240, AT3G05730, AT5G13810, AT4G30820, GATL7, SMO2-1, RSL4, NUDT9, PYL2, AT2G45700, AT5G01230, AT1G48210, AT3G52980, AT3G14710, CYP72A8, AT5G63280, AT3G05975, AT1G51823, AT4G40045, GUT2, PDE340, AT1G56233, AT3G10180,
AT1G20470, AT1G33430, AT1G29670, AT2G43386, MEE25, AT1G71070, AtCaN2, AT2G27402, AT3G59415, ATB' GAMMA, AT5G18940, AT1G53801, AT1G48510, MES7, AT2G44304, AT1G15540, AT1G35510, NAC036, AT1G72430, AT1G76770, AT1G07470, TIC110, AT1G30690, PP2-B1, AT2G15950,
AT3G26110, AT4G13110, AT2G29605, AT1G21420, AT5G54450, AT5G11070, AT1G04300, AT1G15280, AT1G09176, AT1G64800, AT1G01730, RFC3, AT1G19115, NIP7;1, AT3G26630, AT3G47170, DRM2, GSNAP, ALDH6B2, PRA1.B1, AT1G17820, AGP1, AT5G17010, AT5G05965, GSTU9,
AT1G26218, KCS19, AT3G50030, AT1G35181, AT2G41040, AT4G03405, AT4G18280, AT1G79710, AT4G30500, IREG3, AT4G13400, AT3G16650, U2A', AT3G51660, AT4G22592, scpl5, AT2G23672, AT2G47530, emb1067, AT4G24840, AT4G11970, AT5G57040, AT1G58070, MIR856, AT1G16480,
GH9A3, TOC120, CHY1, BFT, AT3G46690, CRK13, ACBP1, LAC13, PROPEP3, GGT3, AT2G20362, PRP40C, AT3G16710, AT5G60580, AT1G47900, AT3G04500, SR1, AT2G42390, NAC053, AT3G20898, bZIP2, RHA2B, MYB82, AT1G73980, AT5G46870,
UBQ9, emb1211, AT1G01810, EDA18, AT1G47389, APG10, GSTF9, APR1, AT1G07840, AT2G31090, EMF2, AT1G61460, AT2G33760, LFY, EXO70H6, TGA6, UND, AT2G27570, NTT1, AT4G23120, AT3G32905, RUG2, Tic32-IVa, AT3G08762, AT2G23270,
EPR1, QQT1, AT3G01740, AT2G16240, AT1G03540, LAZ1, AT4G03220, AT5G62030, AT4G30670, AT1G61420, SPPA, AT3G12190, ORP1D, ACR10, AT3G55060, GSTU14, EP3, AT4G36750, AT1G12938, BIA1, AT1G30814, AT5G38212, IQD25, AT1G67680, AT5G47540,
AT1G24320, AT2G43137, AT5G46680, AGO2, AT2G32210, APY2, AT2G31590, GDU3, OFP8, AT1G77260, POR C, FBS3, OTP84, AT1G05205, AT2G38740, AT3G07720, AT5G06730, AT3G45090, AT1G44970, AT2G24880, APC3, AT4G14805, AT1G52060, AT5G17750, AT3G13510,
HAC1, GPX2, EMB1030, MYB77, GOX3, FUT6, AT1G73655, AT5G55505, AT5G43100, AT2G01920, PRR2, AT2G19893, AT3G21390, TLP18.3, AT5G55220, FH4, AT4G36648, TPS12, AT5G36240, RAB18, AT5G09830, RPF1, SUC2, AT3G44955, AT3G42148,
HTA13, AT3G09200, AT1G08710, AT2G35040, AT1G65250, EMB1290, AT2G10260, AT5G14090, XT1, AT3G33528, AT1G05170, AT1G24440, AT5G02890, AAE13, G2484-1, AT3G14280, AT5G07600, RCF3, AT2G40710, TCH4, AT5G09910, ENODL22, AT5G51920, AT5G58400, ORP4A,
AT5G52815, AT1G50740, AT3G52920, AT3G28810, AT1G78170, AT5G55330, AT1G77855, BIO1, AT1G54500, AT3G01960, AT4G16475, NdhS, AT3G59450, LTP6, J8, AT5G52010, PUP3, AT3G17890, AT4G21640, GCN2, AT3G60340, PDH-E1 ALPHA, AT5G15853, AT5G49350, HTA11,
scpl29, ATGP4, ALDH7B4, AT5G23360, AT1G31500, PKS4, AT5G04440, AT5G23750, AT4G18425, CP12-3, AT5G56370, AT3G09505, AT5G08400, AT4G39865, AT4G14385, AT1G48830, ERG28, AT1G66480, AT5G17847, SCE1, AT4G14272, KCS18, AT4G23390, AT5G39850, AT3G15070,
AT4G02420, CYP86C4, AT1G75210, AT5G46595, AT5G04610, CAND1, MYC2, AT3G01980, AT4G32785, AT2G17710, AT5G35640, AT1G25570, AT5G66240, AT5G51670, AT5G04060, AT5G18250, AT5G18740, AT1G06480, AT1G05950, ATKDSA2, PYL6, AT2G14255, PAS1, AT3G03305, AT4G13160,
AT1G14820, AT4G22635, PIP2;5, NFD3, LDL2, AT1G29620, AT5G08760, HB-8, AT5G58495, AT4G02200, AT5G40570, GLR1.3, AT5G10040, AT5G51812, AT4G32960, PMEAMT, WR3, AT3G12835, AT2G30430, AT5G48710, APG5, AT4G12432, AT1G29490, AT4G15545, AT5G66840,
PAG1, ABCB29, AT5G28690, AT1G12451, SNRK2.10, DAD2, AT3G11580, AT5G46200, AT3G42390, CYP96A15, CB5-B, CHX6A, AT4G36610, AT2G39630, AT2G17020, AT5G15520, AT5G44760, AT1G71691, AT3G09320, AT2G40802, AT4G13450, AT5G59055, LYK3, AT5G19750, AT5G58160,
VPS9A, AT2G19680, PDF2.5, AT3G20620, AT2G36430, COR413IM1, VAMP721, FLA2, PDLP7, SEN2, AT5G19510, LPR1, AT5G23700, AT3G21650, RLP35, AT3G04650, NSH3, AT3G43890, HHP1, AT5G12400, SBH2, AT2G23910, AT2G44578, HAF01, ETFQO,
AT3G52570, AT1G19710, AT3G01705, AT1G47970, PHB5, AT3G25990, AT2G44130, AT1G75620, AT2G41670, SUS4, PRPL11, ATMAP65-6, AT2G16530, AT3G05746, AGL49, AT4G02340, AT1G63100, AT1G48145, ATL5, AT2G21237, AT5G63145, PER4, SON1, XCT, GSTF2,
AT1G02060, FIE, AT5G15420, AT1G64610, CLT2, PUT5, ALDH3F1, AT3G26040, AT1G14930, AT1G11684, BCAT-1, FAAH, AT3G07470, MEE20, VSR2, HB18, PGPS2, MYB70, AT5G62576, AT2G02680, SARA1A, ABCG2, AT4G05070, AT3G02590, BLT,
PRA1.G2, APS4, AT5G48480, AT3G53294, AT5G05100, ABCI14, OFP15, AT4G13680, AT1G29500, SEF, AGO1, AT3G49305, AT1G04680, AT4G25920, AT3G30770, AT1G67330, AT4G12917, CKS2, AT1G13540, RMR1, TPR3, AT1G52315, AT5G43460, AT4G38090, GA20OX2,
AT1G16635, AT5G12040, GPAT8, AT2G28450, AT3G10116, AT2G30850, AVA-P2, AT5G49170, AT3G11325, CXXS2, PGDH, cdc2cAt, AT4G05095, NF-YC4, AT5G20550, PHT2;1, AT1G70420, AZG1, AT1G22067, AT1G14970, AT2G01400, AT2G21520, AT2G14520, CNGC12, LPPgamma,
AT3G47210, TADA, SULA, AT5G14990, AT5G64090, AT3G07010, AT2G35920, AT5G14035, AT5G26770, AT5G46080, AT1G21975, AT4G24810, AT5G23890, AT5G07570, AT1G48860, AT5G52190, AT4G08250, AT2G32050, AT1G75580, AT1G12810, AT3G10810, AT5G17210, MOT1, AT5G50930, AT3G22160,
AT2G20440, AT5G38580, RGTA2, AT3G59200, TT7, AT3G16760, AT2G15240, AT2G34020, AT5G12950, AT3G51000, AT1G15790, AT2G25355, AT1G78530, GSTU20, AT2G43261, HTB2, AT4G05040, AT1G04501, emb1703, AT5G66390, AT1G80750, AT2G44320, AT5G48775, AT2G36295, NF-YB2,
AT2G34350, AT4G03020, SKIP2, KUP5, BMY2, AT3G07590, MIR849, AT1G66460, AT3G58140, AT1G04140, AT3G14595, AT4G28350, AT4G29550, AT2G37690, AT1G63950, AT1G52450, AT1G64340, AT1G02650, PSAN, AT1G12320, CLE27, MYB3R-3, AT1G72010, AT5G49900, SUVH5,
RBP-DR1, AT3G57570, AT2G44640, AT1G77620, AT4G15242, AT5G61090, AT1G63070, AT2G16510, AT3G46750, GLN1.3, WIN2, AT1G20380, AT4G06536, CRY3, EDA40, LUP5, AT5G17100, TY1, ABCB20, AT3G20030, AT1G20130, AT4G17975, ATA1, AUR2, AT3G15700,
AT5G17560, AT1G19970, SNOR108, AT3G53360, AT3G24517, IMS1, AT1G61255, CRS1, EDR1, PAP2, AT5G14230, AT5G53720, AT5G10400, AT5G19800, AT3G08890, AT2G46320, AT1G16500, AT1G33930, AT5G47928, AT2G29628, CAT2, AT4G30490, AT5G54215, AT3G59190, EMB2421,
AT1G20967, AT3G08020, AT3G62040, AT5G21378, AT4G05071, SHS1, RL4, AT1G63230, AT2G17540, AT1G70860, AT1G73510, MYB105, AT4G19240, AT2G25200, AT4G36440, AT5G01881, FRO1, AT1G17300, FLA3, AT1G52855, LACS1, AT2G36240, AT4G24860, AT5G67130, AT3G55870,
AT4G06534, AT3G27330, AT2G29210, GSTU13, AT3G11165, WAKL2, AT4G22212, FOLK, DGL1, AT4G19130, LSH9, AT3G60290, AT4G30470, TBL11, GTG2, AT5G06010, AT5G19060, AT3G02750, ACC1, AT4G16090, AT1G69170, WRKY25, CDKB2;2, AT1G31410, AT2G43760,
G18E, AT1G74060, APG7, AT1G35880, AT1G55930, AT4G14096, AT2G14110, AT4G03010, AT5G51890, CEN2, MEE9, AT2G25500, SAMC1, AT3G21530, AT5G38565, GPAT5, AT4G28890, AT3G62180, CDC5, NAC058, HDG9, AT1G80320, AT4G32670, AT1G77480, AT1G26620,
AT5G14940, AT1G55805, BTI2, AT5G14160, AT2G13125, AT2G34810, QC, AT5G40470, ABCG32, ELF9, AT1G48740, IGMT5, ENODL11, AT4G37022, B70, AT1G74120, AT5G67170, AT5G39570, AT5G26620, AT4G20760, NIC2, PELPK1, AT1G51380, AT2G43590, AT1G11020,
AT1G19397, MYB12, AT3G06142, AT3G27340, AT3G51500, AT5G40790, ATHAL3B, AT3G11210, SUB, PDK1, emb1644, AT3G23570, MKK3, AT3G49080, LP1, LHCB2.1, AT3G61840, AT3G43290, AT1G50440, AT5G18730, LBD38, KEA3, AT1G12540, AT3G14580, AT2G36881,
AT1G06360, AT5G56840, AT2G37220, AT3G49055, AT1G48840, IRX14, TPR1, AT2G35290, HSD5, AT1G54950, AT4G05090, AT1G31840, RABA5a, AT5G50915, G-TMT, SWI3B, GLT1, MIR870, GRV2, AT3G25150, AT1G15270, AT5G15180, AT4G02760, G6PD4, BOP2,
AT3G45070, AT4G12870, MLO4, RPT3, AT2G43630, AT3G28330, ASIL2, IDN2, IDD5, AT2G45300, AT3G07425, AT1G15120, AT3G58320, AT3G05280, AT2G38544, AT5G57290, CYP79F1, AT4G01140, AT4G14746, AT2G07180, AT3G01190, AT1G31130, AT2G44310, AT1G72480, PMT2,
FBA4, F3H, EXPA14, AT5G65590, CRLK1, AT3G24080, AT3G09570, AT1G11990, ALDH2B7, AT4G24340, RALFL31, ALG3, AT4G01780, KAB1, XTH32, AT4G33710, AT2G22941, KCO3, TOM3, AT1G11905, AT1G06070, AT5G58300, AT1G60525, MIR408, PHO2,
AT5G14970, AT1G12050, AT4G31196, UKL2, BAG6, AT5G03990, ftsh10, AT1G51210, OPR2, AT1G74250, AT1G06270, AT5G48560, AT2G20453, AT1G68860, LEJ1, AT3G50790, AT1G03515, AT3G01961, KNAT7, AT1G77930, SYP132, AT3G15750, ESR1, AT4G13820, PIFI,
AT3G58770, AT2G32275, AT3G27400, AT4G38350, AT4G30570, SPP, NRT2.2, AT1G48990, GRF2, AT1G03700, HMT3, NAC088, ATCHX8, AT5G64730, AT5G04320, AT4G20250, AT3G30805, AT5G61490, ESD4, AT3G14410, UBC2, AT2G24040, WRKY43, AT3G59230, AT1G18980,
AT2G43110, AT3G23770, AT2G38600, AT5G48800, PDX1.2, AT2G36885, DOF4.5, RLK4, VGDH2, GIS, J20, RWP1, AT4G25550, MIR169h, AT1G54230, CYP705A2, GRP5, AT4G13000, AT3G22600, AT3G18470, AT1G80640, SNX2b, AT3G47295, GAUT11, NFD4,
AT1G26208, AT5G47229, EIF2, SCRL3, HSK, AT1G66045, AT1G60160, KCS16, AT5G01570, MIR158a, NRT2.3, AT1G15260, EDA4, AT5G58390, URED, ATSK12, AT3G66654, AT5G42655, AT3G63320, AT5G03010, AT4G00350, PRORP1, 5PTASE13, MEB2, AT3G04540,
AT4G31070, AT3G09700, AT5G06940, AT2G36355, AT1G59453, HHP2, RBOHA, AT1G29880, AT2G29970, AT1G80280, KCS17, AT2G44200, EXPA21, ACBP3, AT2G14860, AGP21, AT4G14345, AT1G20220, AT5G17340, PLAT3, AT1G15940, ABCG19, AT1G25400, scpl36, AT4G38052,
AT3G47540, LGT9, AT1G78460, EMB1075, RPL16B, LOS2, MES1, ZML2, AT5G65950, SLO1, TBL33, AT1G69350, AT2G40230, AT5G47330, RKD2, AT5G35631, AT2G31670, AT1G80910, AT5G57391, AT1G48190, AT2G33440, AT5G38780, AT3G49440, AT4G26030, HLECRK,
SGR9, AT3G62580, AT2G42100, STN1, AT5G57080, CPK30, AT2G38350, APG12B, FAD7, AT1G27060, AT1G74330, PUMP1, NUDT18, AT5G56745, AT3G01430, RMI1, AT3G06970, AT5G52820, RABH1a, AT4G19980, AT2G14870, AT5G53030, AT5G24180, AT4G32760, AT3G01660,
AT1G22065, CB5-E, BBX26, BGLU24, AT1G02540, AT5G35400, FAD3, AGL61, CER10, AT4G14390, AT2G39160, AS2, AT2G19010, LBD33, SAC3C, AT1G74780, AP19, AT5G65400, AT5G14520, AT5G02610, AT5G16920, AT5G17262, CYP5, AT5G08480, AT4G33865,
AT3G23850, EMB2107, AT5G19390, AT4G39110, AT2G38365, AT2G22650, AT1G16650, AT4G13270, AT2G47380, AT2G34320, NP2, CYP96A12, SEP1, MRD1, AT5G50120, PDLP2, AT4G16980, AT1G53633, SWEET1, PAS2, AT2G37980, AT1G03820, AT1G23390, AT3G02420, AT4G32510,
AT3G60380, AT1G08220, AT3G19630, MLP328, CAC3, MAP70-2, AT3G22072, GRP18, AT5G17150, AT2G33930, AT1G06148, AT3G30200, AT3G47070, TPC1, LEA4-5, AT5G15820, YLS2, AT1G22540, ISPF, BSK4, AT5G38386, AT3G30705, AT2G14846, AT3G06220, PKp3,
RLP27, GLP10, LCR11, AT3G15010, AT4G38100, SVB, CYP86B1, IQD30, AT1G20100, AT1G29840, VSP1, AT2G48121, AT3G52790, MVD1, AT1G34419, RLK, AT3G59670, AT1G31485, AT3G49650, AT1G02420, AT4G03610, AT5G23460, AT5G15620, AT3G62190, AT3G51632,
AT1G78750, AT3G05905, AT4G08395, ABIL2, AT1G22800, AT5G25230, AT3G60560, AT3G53190, CYP86A7, AT4G36860, CYCD4;1, AT5G53740, BRI1, AT1G09520, AT5G11225, AT5G60710, PAL1, AT3G41762, AT3G28600, WNK10, AT1G21530, ROC4, CLE10, AT2G17210, OEP16-1,
AT4G14200, AT3G44970, NPY2, AT3G15810, AT5G35100, TBL26, TIL1, AT1G25472, AT1G74545, AT1G05136, AT4G34332, AT1G23350, UPS2, TSB2, DHNAT1, AT1G79600, BZIP17, AT2G41950, SAMDC, AT2G46630, CYP96A4, FACE2, MYB23, AT1G59910, AT3G19310,
PUP9, AT4G05631, RTV1, AT4G35680, AT1G16950, AT5G24080, AT2G40081, CRF3, NADP-ME4, AT3G47180, AT3G13840, NSP3, AT2G37160, AT5G05890, RHL1, MAPR3, BCAT4, PH1, ZPR1, MEF8S, AT3G27540, CM2, ty2, AT2G17043, SAUL1,
AT1G66650, CYS2, AT1G07175, SETH5, AT2G45180, AT1G28600, AT5G60250, AT5G67220, AT1G12244, AT3G13226, AT1G01890, AT4G16447, COL2, MIPS3, JMJ14, TRM3, AT5G59740, AT5G66080, AT1G08940, UBP7, AT1G69080, AT5G25750, SYP42, AT2G23945, AT5G03660,
AT2G44300, AT1G33170, AT1G62333, PME31, GAE2, AT3G53668, ENODL21, AT1G20760, AT5G58920, AT5G59210, AT2G22942, AT2G20921, ERF1-3, AT5G19190, MYB4, AT4G19570, AT5G50020, CRK34, AT5G14460, XXT5, AT3G04220, AT1G63240, AT5G13900, AT4G36500, AVP1,
AT2G26882, AT3G27425, GGH2, AT3G12502, PTAC14, BCDH BETA1, AT1G18490, AMT1;1, AT1G22980, AT3G21940, APL1, GCP1, AT1G68500, AT1G12000, DFR, IPT2, AT1G66553, AT4G01210, AT3G07750, GASA4, AT3G03130, AT3G23620, AT3G06670, E13L3, AT5G42000,
AT2G28625, AT5G47340, GDH1, ADS1, AT1G53220, SEP2, SPL2, AT5G46730, bZIP3, MLH1, HMGB5, CIPK9, AT1G01880, AT5G41680, OBE1, AT5G04160, VHA-C3, PPD1, MIR835, AT2G38905, AT5G37350, RALFL24, AT4G22753, RBCS1A, AT5G29054,
AT2G42660, AT4G16220, CLE18, AT4G22400, RALFL21, AT5G06220, PHS1, AT1G10410, AT2G16365, AT3G05920, AT3G17920, HIT3, ACO1, AT5G05130, AT1G52310, TED7, CLPP4, AT5G41850, AT1G12160, SD2-5, bZIP42, PSAT1, AT5G19440, PME1, PSK5,
ILL1, AT3G53220, AT4G31630, AT3G61260, AT1G59675, AT4G22520, SHP2, AT3G13228, AGP23, PnsB5, AT3G25280, AT3G07950, TFIIB, AT1G21722, AT3G22450, AT3G52460, NIP2;1, AT1G20270, EXO70F1, GA2OX8, MIR157c, AT3G60260, FAD2, AT1G51820, AT4G01150,
SUB1, TH1, AT5G27930, AT4G13710, ddf2, TBL2, UBP1, CKL2, AT2G26600, CTL2, AT3G04860, AT2G16580, AT5G24620, AT1G73090, cPT6, ABCG18, CYP708A3, AT5G06265, AT4G26365, CYCB1;3, AT5G05300, NRPA2, GOX1, CCB4, AT5G41920,
PRA1.B5, PBCP, AT5G14540, AT4G29420, AT5G61970, AT1G15180, AT1G23120, AT5G23950, FaTA, AT3G05165, ROPGEF13, AT1G29960, OEP16-3, EXO70H1, ftsh7, ADT4, AT3G16712, AT2G27320, AT1G02770, AFB2, AT1G12470, FUT13, AT5G46520, CI51, AT3G17070,
ERD2, AT3G47630, AT3G62220, AT5G01225, AT1G65240, AT3G62850, AT4G07965, TAF7, AT4G34910, KAT1, AT1G63630, AT3G30769, AT3G01950, AT1G33670, AT3G51510, PAO5, AT5G11240, AT2G22610, AT5G42053, AT2G01740, AT5G26080, AT1G62030, ERF1-2, AT3G47080, WRKY13,
AT1G67670, AT3G02100, AT1G11915, AT4G29310, EMB1080, AT4G23500, AT1G56242, AT5G52950, AT1G78110, AT3G54085, TIC55-II, AT4G19140, ABCG12, AT1G30910, AT2G42370, ACR5, LCV1, LBD35, AT5G26100, AT3G07340, AT3G05260, AT5G07400, AT1G55535, CPK33, AT5G38010,
CHX3, AT3G16940, RGTA1, ERD2B, AT3G59765, OLEO4, DEG15, AT4G10420, AT1G75230, AT5G10525, AT5G49220, SP1L4, AT3G61755, AT5G28630, EMB1144, AT3G18240, AT1G34050, INDH, CKL6, AT2G35345, AT4G03410, BEN1, AT1G45163, AT5G03460, OTP43,
AT5G22050, SK13, AT4G11290, AT5G55680, AT1G22510, AT5G55508, AT5G05310, AT3G10840, LSH3, AT1G29780, CORI3, MYB84, AT3G56590, UBC22, EMB2271, AT3G14330, CPL3, AT2G43260, AT5G57820, AT4G13960, GLC, AT1G15175, AT1G53530, pEARLI4, AT4G22050,
RR16, PHT4;1, LON4, KT1, AT3G04780, AT1G74370, AT5G07960, CXE17, SR34b, AT4G29980, AT3G18215, AT4G02650, AT4G33565, AT3G12900, AT4G23760, LCB2, AT3G01710, AT5G40320, AT4G09690, AT3G56270, CPISCA, AT3G30768, AT3G26050, AT2G38830, HRD,
RHA1, WRKY56, AT5G43530, AT4G14990, HB27, AT1G15190, AT3G60810, AT5G55950, AT5G45180, MIF2, AXS2, AT5G48205, AT4G15820, ABCG6, DGR1, CSLG3, GRP3S, UGT76E2, AT1G26920, AT1G80245, AT3G06530, AT5G10050, ARP8, AOS, AT1G10880,
CAK4, AT1G32172, RMA3, SKOR, AT3G59040, AT5G62210, AT3G50505, WVD2, PHI-1, AT3G07190, PLL2, XTH3, LCB1, AT3G10350, REP, AT2G44010, AT1G14950, AT3G58900, TTG2, AT1G01115, AT3G44100, IRX12, AT5G62580, AT1G76070, UBC4,
AT4G13790, AT2G24700, MCM8, AT3G51400, AT1G01540, AT4G14930, AT3G48840, SULTR2;1, AT3G44700, SCL33, PBL1, AT1G16180, AT2G20723, GTG1, AT4G13360, AT5G39470, AT4G06599, EMB1135, MYB117, UGT72E3, DML1, AT5G45880, ABI4, AT3G12950, AT1G28815,
AT1G61795, AT5G47150, CPN20, AT3G05940, AT3G50651, AT4G10430, AT2G14290, AT3G42660, COL1, KUP9, XTH6, CEP1, AT1G67190, CRK3, KCR1, AT5G43455, AT1G22890, TET8, DAC, AT5G41740, OPT3, AT1G26921, AT1G68780, AT5G24170, AT5G03980,
AT1G78850, ASG8, AT1G22290, RHL2, CYCA1;1, FIP2, AT5G42232, AT2G47440, NRT2:1, CER3, AT3G42050, AT1G50870, AT2G03140, AT5G61570, AT1G60240, AT3G25880, AT2G30550, ARI12, AT1G12390, AT1G06010, AT5G65170, RALFL22, AT3G32920, AT4G15830, AT3G26115,
AT4G20820, SRO1, NRPD4, AT5G12420, AT2G33140, AT1G07120, PAH1, AT3G10300, RCI2B, TET16, AT1G70810, PTR5, AT5G59940, EYA, GSTF12, GUS3, AT1G77600, URH1, AT4G01740, PAP3, AT5G08500, AT1G12805, HA4, AT3G11150, AT1G77020,
AT3G22620, AT2G16230, AT1G20150, SHM1, AT1G29070, RanBPM, AT3G51230, AT3G15534, AT2G01720, AT1G80610, AT4G22214, HSP60-2, NGA3, AT2G42780, AT1G03040, MAPKKK18, AT3G19370, AT2G41475, AT4G11020, AT2G46290, AT2G27385, AT2G17340, AT5G18460, ATL8, SCAR2,
MIR407, AT1G01250, AT1G01310, HCHIB, AT3G22240, AT3G42728, AT1G08160, AT4G16008, AT5G47260, AT1G65180, HSP17.6A, AT1G31390, AT2G43800, FADA, AT2G11522, AT3G22540, AT4G32620, AT3G47000, AT5G14470, AT3G62730, AT1G06265, AT4G34800, KCR2, AT5G27980, AT3G14880,
AT1G21780, NAP1;3, AT3G43583, AT1G09660, ENODL14, AT1G52730, STP12, AT5G09840, AT1G48598, UMAMIT21, AT3G49890, AT1G52540, AT1G33480, SSL3, AT2G14810, BIL4, AT4G09130, AT1G53340, AT1G73950, AT5G07140, AT1G69130, PAP29, AT5G54020, AT1G66190, RPN10,
SERAT1;1, AT1G48160, DHAR2, SK42, AT1G23650, AT1G52100, ULT2, CCMH, AT5G51980, AOR, cPT5, AT4G28652, SDRB, AT5G37430, AT1G72950, VAMP726, AT2G25210, AT4G26820, AT1G24267, AT3G19940, TOR1, AT4G39986, TT4, AT5G05985, AT4G32610,
AT5G52850, AT2G42900, AT5G25430, AT5G55830, AT3G57750, AT3G16280, AT1G76110, CRR21, AT3G08630, AT5G28500, AT5G58375, AT5G16130, AT1G65130, AT3G58340, CHR11, AT2G30505, AT3G07710, AT5G43020, AT4G35750, VSP2, ARI8, AT3G32040, AT5G11970, AT4G26960, AVA-P1,
AT1G52620, AT3G29330, AT1G26940, IPMI2, AT2G03810, AT4G22390, AT1G71970, HMGS, NSI, CYP79F2, AT5G16235, AT4G20390, PPT1, AT1G19310, AT4G38710, AIP3, AT4G22235, AT1G02410, AT3G29040, AT4G28450, AT1G49180, AT2G24545, AT5G08300, AT5G20310, AT2G21510,
AT4G26370, AT3G04160, AT3G56520, CRY1, TBL7, AT5G62130, AT4G27190, AT2G14850, RALFL5, AT4G19006, RTFL22, MUB6, AT4G01703, AT3G07760, AT3G19595, ATB' ALPHA, NIT2, AT4G28020, NUP1, AT3G54100, AT1G74050, AT1G06580, NIT4, AT1G04470, AT1G03390,
AT5G53895, CHI, DELTA-OAT, AE7, AT1G05450, MIR830, AT1G20360, AT1G66210, AT1G51910, PDLP4, AT3G19850, LPAT2, CSA1, AT1G54530, AT4G03505, AT5G26673, AT4G03827, AT3G05937, AT2G37810, AT5G37450, RTFL14, SDH6, CYP712A1, BET9, EXT3,
AT1G75280, ABCG30, PLIM2a, MBD7, LCR81, ECI1, AT3G57440, AT5G55860, TET7, AT2G39020, AT1G05060, LYK4, AT2G31600, AT1G01350, ITPK4, LNO1, iPGAM2, AT4G24070, AT3G53380, AT1G12460, AT3G50350, ADF7, AT4G20100, AT1G47395, AT4G26542,
AT5G13720, AT1G63610, STO, SOT18, CYSC1, AT3G54410, AT2G42270, KCS5, APO1, SDIR1, AT4G03630, SEN1, AT2G31540, AT3G23860, AT1G35420, AT1G77270, AT1G18382, PIPK11, AT4G24780, AT4G20840, AGD6, AT1G33709, NADP-ME3, AT4G16215, AT1G53690

Family: MYB
Product: myb domain protein 31
GEO sample: GSM1925408
